GO term: slit diaphragm
Species: Macaca mulatta
Database: Gene Ontology annotations
Description: A specialized cell-cell junction found between the interdigitating foot processes of the glomerular epithelium (the podocytes) in the vertebrate kidney, which is adapted for facilitating glomerular filtration.
Identifier: GO:0036057
Parent terms: is a filtration diaphragm
Aspect: cellular component
Evidence codes: IEA electronic annotation; ISS sequence or structural similarity

Genes annotated directly (5):
- CD2AP (CD2 associated protein): is active in, IEA
- MAGI2 (membrane associated guanylate kinase, WW and PDZ domain containing 2): located in, ISS
- KIRREL2 (kirre like nephrin family adhesion molecule 2): located in, IEA
- TRPC6 (transient receptor potential cation channel subfamily C member 6): located in, IEA
- NPHS2 (NPHS2 stomatin family member, podocin): colocalizes with, IEA
